# Filippi syndrome

Organism: Rattus norvegicus
Source: Alliance of Genome Resources disease annotations
Evidence codes: IEA electronic annotation

A syndrome characterized by short stature, microcephaly, syndactyly, intellectual disability, pre- and postnatal growth failure, and facial dysmorphism that has material basis in homozygous or compound heterozygous mutation in the CKAP2L gene on chromosome 2q14.1.

Associated genes (1):
- Ckap2l (cytoskeleton associated protein 2-like): implicated via orthology, IEA based on CKAP2L (Hsa)

Identifier: DOID:0112194
Synonyms: craniodigital syndrome-mental retardation, Scott type; craniodigital syndrome with mental retardation; FLPIS; Scott-Bryant-Graham syndrome; Scott craniodigital syndrome with mental retardation; syndactyly type I with microcephaly and mental retardation
Parent terms: is a autosomal recessive disease; is a intellectual disability; is a microcephaly; is a syndactyly; is a syndrome; is a Facies; is a Growth Disorders; is a Multiple Abnormalities
